SLC19A3 (Homo sapiens): relations recorded in curated interaction databases

SLC19A3 interacts with C3orf38 (IntAct/BioGRID) [PMID 21988832]; C4orf3 (IntAct/BioGRID) [PMID 32296183]; CD81 (IntAct) [PMID 32900848]; CREB3 (IntAct/BioGRID) [PMID 21516116]; CREB3L4 (IntAct/BioGRID) [PMID 21988832]; CYB561 (IntAct/BioGRID) [PMID 32296183]; CYP4F2 (IntAct/BioGRID) [PMID 32296183]; FOXO1 (BioGRID) [PMID 36964488]; FXYD6 (BioGRID) [PMID 32296183]; GET1 (IntAct) [PMID 32296183]; HNF4A (BIND) [PMID 14988562]; LAT (IntAct/BioGRID) [PMID 32296183]; PDZK1 (BioGRID) [PMID 28514442, 33961781]; PDZK1P1 (IntAct) [PMID 28514442]; PLPPR2 (IntAct/BioGRID) [PMID 32296183]; TAB2 (IntAct/BioGRID) [PMID 21988832]; THBD (IntAct/BioGRID) [PMID 32296183]; TMEM14A (IntAct/BioGRID) [PMID 32296183]; TMEM14B (IntAct/BioGRID) [PMID 32296183]; TMEM242 (IntAct/BioGRID) [PMID 32296183]; ZFPL1 (IntAct/BioGRID) [PMID 32296183].